Chromophobe Renal Cell Carcinoma
Homo sapiens, DisGeNET, curated associations

UMLS: C1266042
Class: Neoplastic Process

Associated genes (128):
- HNF1A (HNF1 homeobox A): score 0.60; CTD, ORPHANET; 2 papers
- HNF1B (HNF1 homeobox B): score 0.41; CTD; 0 papers
- TP53 (tumor protein p53): score 0.33; CTD; 4 papers
- PTEN (phosphatase and tensin homolog): score 0.32; CTD; 1 papers
- ERBB2 (erb-b2 receptor tyrosine kinase 2): score 0.31; CTD; 1 papers
- KRT7 (keratin 7): score 0.31; CTD; 2 papers
- PIK3CA (phosphatidylinositol-4,5-bisphosphate 3-kinase catalytic subunit alpha): score 0.31; CTD; 1 papers
- SLC2A1 (solute carrier family 2 member 1): score 0.31; CTD; 1 papers
- TFE3 (transcription factor binding to IGHM enhancer 3): score 0.31; CTD; 0 papers
- VHL (von Hippel-Lindau tumor suppressor): score 0.31; CTD; 9 papers
- FLCN (folliculin): score 0.31; CTD; 1 papers
- ACHE (acetylcholinesterase (Yt blood group)): score 0.30; CTD; 1 papers
- ACY1 (aminoacylase 1): score 0.30; CTD; 1 papers
- ALAD (aminolevulinate dehydratase): score 0.30; CTD; 1 papers
- ALDH1A1 (aldehyde dehydrogenase 1 family member A1): score 0.30; CTD; 1 papers
- ALK (ALK receptor tyrosine kinase): score 0.30; CTD; 1 papers
- ALOX5 (arachidonate 5-lipoxygenase): score 0.30; CTD; 1 papers
- ALOX12B (arachidonate 12-lipoxygenase, 12R type): score 0.30; CTD; 1 papers
- ANXA4 (annexin A4): score 0.30; CTD; 1 papers
- APAF1 (apoptotic peptidase activating factor 1): score 0.30; CTD; 1 papers
- BIRC5 (baculoviral IAP repeat containing 5): score 0.30; CTD; 1 papers
- APRT (adenine phosphoribosyltransferase): score 0.30; CTD; 1 papers
- BCHE (butyrylcholinesterase): score 0.30; CTD; 1 papers
- CAPG (capping actin protein, gelsolin like): score 0.30; CTD; 1 papers
- CASP2 (caspase 2): score 0.30; CTD; 1 papers
- SCARB1 (scavenger receptor class B member 1): score 0.30; CTD; 1 papers
- CNN2 (calponin 2): score 0.30; CTD; 1 papers
- CRABP1 (cellular retinoic acid binding protein 1): score 0.30; CTD; 1 papers
- CRYAB (crystallin alpha B): score 0.30; CTD; 1 papers
- CTSB (cathepsin B): score 0.30; CTD; 1 papers
- CTSD (cathepsin D): score 0.30; CTD; 1 papers
- DAPK1 (death associated protein kinase 1): score 0.30; CTD; 1 papers
- EEF2 (eukaryotic translation elongation factor 2): score 0.30; CTD; 1 papers
- EPAS1 (endothelial PAS domain protein 1): score 0.30; CTD; 1 papers
- FLT1 (fms related receptor tyrosine kinase 1): score 0.30; CTD; 1 papers
- MTOR (mechanistic target of rapamycin kinase): score 0.30; CTD; 1 papers
- GJB1 (gap junction protein beta 1): score 0.30; CTD; 1 papers
- GRB7 (growth factor receptor bound protein 7): score 0.30; CTD; 1 papers
- GSTM1 (glutathione S-transferase mu 1): score 0.30; CTD; 2 papers
- GSTP1 (glutathione S-transferase pi 1): score 0.30; CTD; 1 papers
- GSTT1 (glutathione S-transferase theta 1): score 0.30; CTD; 2 papers
- HARS1 (histidyl-tRNA synthetase 1): score 0.30; CTD; 1 papers
- HSPA9 (heat shock protein family A (Hsp70) member 9): score 0.30; CTD; 1 papers
- HSPB1 (heat shock protein family B (small) member 1): score 0.30; CTD; 1 papers
- HSPD1 (heat shock protein family D (Hsp60) member 1): score 0.30; CTD; 1 papers
- IFNA2 (interferon alpha 2): score 0.30; CTD; 1 papers
- IL4R (interleukin 4 receptor): score 0.30; CTD; 2 papers
- IL6 (interleukin 6): score 0.30; CTD; 1 papers
- IL6R (interleukin 6 receptor): score 0.30; CTD; 1 papers
- IL13 (interleukin 13): score 0.30; CTD; 1 papers
- KCNMA1 (potassium calcium-activated channel subfamily M alpha 1): score 0.30; CTD; 1 papers
- KRT8 (keratin 8): score 0.30; CTD; 1 papers
- KRT32 (keratin 32): score 0.30; CTD; 1 papers
- L1CAM (L1 cell adhesion molecule): score 0.30; CTD; 1 papers
- LDHB (lactate dehydrogenase B): score 0.30; CTD; 1 papers
- M6PR (mannose-6-phosphate receptor, cation dependent): score 0.30; CTD; 1 papers
- MET (MET proto-oncogene, receptor tyrosine kinase): score 0.30; CTD; 1 papers
- MITF (melanocyte inducing transcription factor): score 0.30; CTD; 1 papers
- MUC4 (mucin 4, cell surface associated): score 0.30; CTD; 1 papers
- NF2 (NF2, moesin-ezrin-radixin like (MERLIN) tumor suppressor): score 0.30; CTD; 1 papers
- OGG1 (8-oxoguanine DNA glycosylase): score 0.30; CTD; 0 papers
- PEBP1 (phosphatidylethanolamine binding protein 1): score 0.30; CTD; 1 papers
- PAK1 (p21 (RAC1) activated kinase 1): score 0.30; CTD; 1 papers
- PDHB (pyruvate dehydrogenase E1 subunit beta): score 0.30; CTD; 1 papers
- PGK1 (phosphoglycerate kinase 1): score 0.30; CTD; 1 papers
- POMC (proopiomelanocortin): score 0.30; CTD; 1 papers
- PRCC (proline rich mitotic checkpoint control factor): score 0.30; CTD; 0 papers
- PTGS2 (prostaglandin-endoperoxide synthase 2): score 0.30; CTD; 1 papers
- PVALB (parvalbumin): score 0.30; CTD; 1 papers
- RELA (RELA proto-oncogene, NF-kB subunit): score 0.30; CTD; 1 papers
- RYR1 (ryanodine receptor 1): score 0.30; CTD; 1 papers
- SFRP2 (secreted frizzled related protein 2): score 0.30; CTD; 1 papers
- SLC5A3 (solute carrier family 5 member 3): score 0.30; CTD; 1 papers
- SOD2 (superoxide dismutase 2): score 0.30; CTD; 1 papers
- ELOC (elongin C): score 0.30; CTD; 1 papers
- TGM2 (transglutaminase 2): score 0.30; CTD; 1 papers
- TSC1 (TSC complex subunit 1): score 0.30; CTD; 1 papers
- MLLT10 (MLLT10 histone lysine methyltransferase DOT1L cofactor): score 0.30; CTD; 1 papers
- KDM5C (lysine demethylase 5C): score 0.30; CTD; 1 papers
- BAP1 (BRCA1 associated deubiquitinase 1): score 0.30; CTD; 4 papers
- TAGLN2 (transgelin 2): score 0.30; CTD; 1 papers
- UNC5C (unc-5 netrin receptor C): score 0.30; CTD; 1 papers
- CRADD (CARD and death domain containing adaptor protein): score 0.30; CTD; 1 papers
- TNFSF10 (TNF superfamily member 10): score 0.30; CTD; 1 papers
- FPGT (fucose-1-phosphate guanylyltransferase): score 0.30; CTD; 1 papers
- INPP4B (inositol polyphosphate-4-phosphatase type II B): score 0.30; CTD; 1 papers
- RPL14 (ribosomal protein L14): score 0.30; CTD; 1 papers
- ADIPOQ (adiponectin, C1Q and collagen domain containing): score 0.30; CTD; 1 papers
- ZNF536 (zinc finger protein 536): score 0.30; CTD; 1 papers
- KEAP1 (kelch like ECH associated protein 1): score 0.30; CTD; 1 papers
- CUL7 (cullin 7): score 0.30; CTD; 1 papers
- NDRG1 (N-myc downstream regulated 1): score 0.30; CTD; 1 papers
- CPQ (carboxypeptidase Q): score 0.30; CTD; 1 papers
- BTG3 (BTG anti-proliferation factor 3): score 0.30; CTD; 1 papers
- AKAP13 (A-kinase anchoring protein 13): score 0.30; CTD; 1 papers
- RNF139 (ring finger protein 139): score 0.30; CTD; 0 papers
- PDXDC1 (pyridoxal dependent decarboxylase domain containing 1): score 0.30; CTD; 1 papers
- SYNE2 (spectrin repeat containing nuclear envelope protein 2): score 0.30; CTD; 1 papers
- PRAME (PRAME nuclear receptor transcriptional regulator): score 0.30; CTD; 1 papers
- YIPF3 (Yip1 domain family member 3): score 0.30; CTD; 1 papers
- PNKD (PNKD metallo-beta-lactamase domain containing): score 0.30; CTD; 1 papers
- SETD2 (SET domain containing 2, histone lysine methyltransferase): score 0.30; CTD; 2 papers
- SHANK1 (SH3 and multiple ankyrin repeat domains 1): score 0.30; CTD; 1 papers
- LRP1B (LDL receptor related protein 1B): score 0.30; CTD; 1 papers
- TET2 (tet methylcytosine dioxygenase 2): score 0.30; CTD; 1 papers
- PBRM1 (polybromo 1): score 0.30; CTD; 2 papers
- PIDD1 (p53-induced death domain protein 1): score 0.30; CTD; 1 papers
- AP5M1 (adaptor related protein complex 5 subunit mu 1): score 0.30; CTD; 1 papers
- FMN2 (formin 2): score 0.30; CTD; 1 papers
- SPTBN4 (spectrin beta, non-erythrocytic 4): score 0.30; CTD; 1 papers
- AHNAK (AHNAK nucleoprotein): score 0.30; CTD; 1 papers
- BIRC7 (baculoviral IAP repeat containing 7): score 0.30; CTD; 2 papers
- LMAN2L (lectin, mannose binding 2 like): score 0.30; CTD; 1 papers
- CARD11 (caspase recruitment domain family member 11): score 0.30; CTD; 1 papers
- SLC49A4 (solute carrier family 49 member 4): score 0.30; CTD; 0 papers
- NAV3 (neuron navigator 3): score 0.30; CTD; 1 papers
- ZNF765 (zinc finger protein 765): score 0.30; CTD; 1 papers
- NLRP12 (NLR family pyrin domain containing 12): score 0.30; CTD; 1 papers
- ZNF804A (zinc finger protein 804A): score 0.30; CTD; 1 papers
- CSMD3 (CUB and Sushi multiple domains 3): score 0.30; CTD; 2 papers
- LRRK2 (leucine rich repeat kinase 2): score 0.30; CTD; 1 papers
- ASB15 (ankyrin repeat and SOCS box containing 15): score 0.30; CTD; 1 papers
- DNHD1 (dynein heavy chain domain 1): score 0.30; CTD; 1 papers
- FAAH2 (fatty acid amide hydrolase 2): score 0.30; CTD; 1 papers
- OR4C13 (olfactory receptor family 4 subfamily C member 13): score 0.30; CTD; 1 papers
- VMO1 (vitelline membrane outer layer 1 homolog): score 0.30; CTD; 1 papers
- MSGN1 (mesogenin 1): score 0.30; CTD; 1 papers
- FAM111B (FAM111 trypsin like peptidase B): score 0.30; CTD; 1 papers
